Disease: autosomal recessive distal hereditary motor neuronopathy 7
Species: Mus musculus
Database: Alliance of Genome Resources disease annotations
Description: An autosomal recessive distal hereditary motor neuronopathy characterized by onset of lower leg weakness in the first decade and that has material basis in homozygous or compound heterozygous mutation in the VWA1 gene on chromosome 1p36.
Identifier: DOID:0081426
Synonyms: distal hereditary motor neuropathy, autosomal recessive 7; hereditary motor neuropathy with myopathic features; HMNMYO; HMNR7
Parent terms: is a autosomal recessive distal hereditary motor neuronopathy; is a muscular dystrophy
Evidence codes: IEA electronic annotation

Associated genes (1):
- Vwa1 (von Willebrand factor A domain containing 1): implicated via orthology, IEA based on VWA1 (Hsa)
